# tRNA thio-modification

Organism: Pseudomonas aeruginosa PAO1
Source: Gene Ontology annotations
Aspect: biological process
Evidence codes: IBA biological aspect of ancestor; IEA electronic annotation

The addition a sulfur atom to a nucleotide in a tRNA molecule.

Genes annotated directly (2):
- PA1192 (tRNA 2-thiocytidine biosynthesis protein TtcA): involved in, IBA; IEA
- thiI (thiamine biosynthesis protein ThiI): involved in, IEA

Further genes annotated to more specific terms (6):
- PA1564 (sulfurtransferase TusA)
- PA2605 (sulfurtransferase TusD)
- PA2606 (sulfur relay protein TusC)
- PA2607 (hypothetical protein)
- PA2608 (hypothetical protein)
- trmU (tRNA-specific 2-thiouridylase MnmA)

Identifier: GO:0034227
Synonyms: tRNA thiolation
Parent terms: is a tRNA modification
Child terms with annotated genes: tRNA wobble position uridine thiolation (6); tRNA 4-thiouridine biosynthesis (1)
